iModulon: SG_yqhI iModulon
Species: Escherichia coli K-12 MG1655
Database: iModulonDB, dataset precise815
Category: Unknown
Method: independent component analysis of an RNA expression compendium
Expression variance explained: 0.12%

Member genes:
- yqhI (b4755): protein YqhI [Secondary metabolites biosynthesis, transport, and catabolism]
